Set: CRMPs in Sema3A signaling
Species: Homo sapiens
Database: Harmonizome dataset Reactome Pathways 2014
Link: http://www.reactome.org/PathwayBrowser/#/R-HSA-399956
Set type: pathway

Genes (16):
SEMA3A DPYSL5 CDK5R1 PLXNA4 CRMP1 DPYSL4 FYN FES CDK5 PLXNA1 PLXNA3 NRP1 GSK3B DPYSL2 PLXNA2 DPYSL3
